# GGAGGCA

Organism: Arabidopsis thaliana
Source: miEAA, miRBase Seed family mature

microRNAs (2):
- ath-miR162a-5p
- ath-miR162b-5p
